GO term: protein serine/threonine phosphatase activity
Species: Caenorhabditis elegans
Database: Gene Ontology annotations
Description: Catalysis of the reaction: protein serine phosphate + H2O = protein serine + phosphate, and protein threonine phosphate + H2O = protein threonine + phosphate.
Identifier: GO:0004722
Synonyms: serine/threonine specific protein phosphatase activity
Parent terms: is a phosphoprotein phosphatase activity
Child terms with annotated genes: calcium-dependent protein serine/threonine phosphatase activity (2); [pyruvate dehydrogenase (acetyl-transferring)]-phosphatase activity (1); RNA polymerase II CTD heptapeptide repeat phosphatase activity (5)
Aspect: molecular function
Evidence codes: EXP inferred from experiment; IBA biological aspect of ancestor; IDA direct assay; IEA electronic annotation; IMP mutant phenotype; ISS sequence or structural similarity; NAS non-traceable author statement

Genes annotated directly (11):
- ssup-72 (RNA polymerase II subunit A C-terminal domain phosphatase ssup-72): enables, EXP PMID:26588990; IEA; ISS
- fem-2 (Protein phosphatase fem-2): enables, IDA PMID:11559703; IMP PMID:23760267; IDA PMID:8824590; IEA; 1 more
- tax-6 (Serine/threonine-protein phosphatase 2B catalytic subunit): enables, EXP PMID:12221132; EXP PMID:16481400; EXP PMID:22300764; EXP PMID:23805378; 1 more
- pph-4.1 (Serine/threonine-protein phosphatase 4 catalytic subunit 1): enables, IEA; ISS; IBA; ISS PMID:25340746
- pph-5 (Serine/threonine specific protein phosphatases domain-containing protein;Serine/threonine-protein phosphatase 5): enables, EXP PMID:23569206; EXP PMID:26593036; IEA; IBA
- ogt-1 (UDP-N-acetylglucosamine--peptide N-acetylglucosaminyltransferase;protein O-GlcNAc transferase): enables, IMP PMID:16882729
- phlp-2 (Protein phosphatase PHLPP-like protein): enables, IEA; ISS
- oga-1 (protein O-GlcNAcase): enables, IMP PMID:16882729
- gsp-2 (Serine/threonine-protein phosphatase PP1-beta): enables, IDA PMID:12837290; IMP PMID:12837290; IEA; IBA
- daf-18 (Phosphatidylinositol 3,4,5-trisphosphate 3-phosphatase and dual-specificity protein phosphatase daf-18): enables, IEA; ISS
- acp-2 (ACid Phosphatase family): enables, IDA (has input shw-3) PMID:23233530

Genes annotated directly: enables, IBA (7):
- cdc-14 (Tyrosine-protein phosphatase cdc-14)
- spe-57 (Serine/threonine specific protein phosphatases domain-containing protein)
- F44B9.9 (uncharacterized protein)
- Y40H4A.2 (Serine/threonine specific protein phosphatases domain-containing protein)
- ZC477.2 (Serine/threonine specific protein phosphatases domain-containing protein)
- F40E3.5 (Serine/threonine specific protein phosphatases domain-containing protein)
- F20D6.6 (Serine/threonine specific protein phosphatases domain-containing protein)

Genes annotated directly: enables, IEA; ISS; IBA (7):
pph-6, cnep-1, C23G10.1, pph-4.2, gsp-1, ppm-1.G, pgam-5

Genes annotated directly: enables, IEA; IBA (38):
ZK938.1, R08C7.8, Y71G12B.30, W03D8.2, C34D4.2, T25B9.2, F49E11.7, F58G1.3, F25B3.4, gsp-3, R13A5.11, ZK354.9, F22D6.9, ilkp-1, ppm-1.A, C06A1.3, tap-1, ppm-1.H, C24H11.1, R08A2.2, F52H3.6, C09H5.7, F42G8.8, C25A6.1, ppm-2,
pef-1, pph-1, T16G12.7, ppm-1.D, C24H11.2, C47A4.3, gsp-4, F23B12.1, W09D10.4, Y69E1A.4, let-92, C27B7.6, F26B1.5

Genes annotated directly: enables, IEA (8):
C16A3.2, F33G12.6, fcp-1, lip-1, pdp-1, rpap-2, scpl-1, W04A8.1

Complexes and other annotated entities (2):
- Calcineurin-Calmodulin complex: enables, NAS PMID:12221132
- pph-6-saps-1 phosphatase complex: enables, NAS PMID:20040490
